# PMC5728719-elife-28415-fig2-data1.xlsx-11 Front V 13 Leader DE Dn txt-Name

Organism: Homo sapiens
Source: Enrichr library Rummagene signatures
Set type: gene sets mined from supplementary tables of open-access papers
Resource: https://rummagene.com/

Labelled down (147):
ABHD3, ACACB, ACSL5, AGTR2, AIRE, ANTXR1, AR, AREG, ARHGEF38, ASIC4, BAIAP2L2, BARX1, CALD1, CALHM5, CARD9, CBFA2T3, CCDC170, CCDC89, CDC20B, CDH12, CDHR2, CHRDL1, CHRM4, CHRM5, CLIC5,
CLMP, CNMD, COMP, CORIN, CPEB2, CPED1, CRP, CXCL12, DES, DLX1, DMRT3, DSCAML1, EBF3, ENDOD1, EPN3, FBXO43, FETUB, FGF4, FLI1, FOXL2, FOXO1, FSTL3, FSTL5, FYB1, G0S2,
GABRE, GABRR3, GAL, GJA3, GPR156, GPR83, GRP, GYPC, GZMA, HEG1, HEPACAM2, IGFBP2, IGSF10, IL17RE, INHA, KCNC1, KCNH2, KCTD14, KCTD16, KIF19, KLHL31, KLHL4, LAMTOR1, LCAT, LHX6,
LMOD1, LUZP2, MAB21L2, MALRD1, MEP1B, MFAP3L, MMP9, MOV10L1, MUSTN1, MYF5, MYH13, MYL1, MYOCD, MYOZ2, NEFH, NFATC1, NGFR, NODAL, NR0B1, NRN1, OBSCN, OPN3, OR11A1, OSGIN1, OSR1,
P2RX1, P2RY12, PCP4, PGLYRP2, PITX1, PKDREJ, PKP1, PRICKLE1, PRLR, PRR16, PRRX1, PRRX2, RAB25, RAMP2, RERG, RGS8, RGSL1, RIPPLY1, RSAD2, RUNX1, SATB2, SERPINB2, SIM1, SKAP1, SLC17A8,
SLC30A10, SLC6A1, SLC6A7, SNAI1, SPHKAP, SPINK5, SRMS, STMN4, SUSD5, TAT, TBX19, TEKT5, TFPI2, TGM4, TMEM45A, TNFRSF8, TNFSF11, TRIM27, TWIST1, XRRA1, ZBTB7C, ZNF385B

Study: PMC5728719
